Organism: Candida albicans SC5314
Source: Gene Ontology annotations
Aspect: molecular function
Evidence codes: IBA biological aspect of ancestor; IEA electronic annotation

Genes annotated directly (1):
- CAALFM_C307400WA (tRNA methyltransferase): enables, IEA; IBA

GO term: tRNA (guanosine(34)-2'-O-ribose)-methyltransferase activity
Catalysis of the reaction: guanosine(34) in tRNA + S-adenosyl-L-methionine = 2'-O-methylguanosine(34) in tRNA + H+ + S-adenosyl-L-homocysteine.
Identifier: GO:0106340
Synonyms: tRNA (guanosine(34)-2'-O)-methyltransferase activity
Parent terms: is a tRNA (guanine) methyltransferase activity
